Relations of Homo sapiens ARMCX3 in MSigDB transcription factor motif sets, through Pathway Commons

ARMCX3 has its expression controlled by ARNT; EBF2; GCM1; HSF1; MAZ; MEIS1; MTF1; MYC; PDX1; PITX2; PTF1A; SP1; SREBF1; TCF3; XBP1; YY1.